Organism: Homo sapiens
Source: HGNC gene groups

Members (4):
METTL6, METTL2B, METTL8, METTL2A

Gene group: 7BS N3-cytosine RNA methyltransferases
References: PMID:39351878.
Identifier: HGNC group 3361
Parent terms: subgroup of 7BS DNA/RNA methyltransferases
